GO term: cell proliferation involved in pronephros development
Species: Danio rerio
Database: Gene Ontology annotations
Description: The multiplication or reproduction of cells, resulting in the expansion of the population in the pronephros.
Identifier: GO:0039015
Synonyms: cell proliferation involved in pronephric kidney development
Parent terms: is a cell proliferation involved in kidney development; part of pronephros development
Aspect: biological process
Evidence codes: IMP mutant phenotype

Genes annotated directly (1):
- wnt8a (wingless-type MMTV integration site family, member 8a): acts upstream of or within, IMP PMID:28359809
